GO term: beta-glucuronidase activity
Species: Xenopus tropicalis
Database: Gene Ontology annotations
Description: Catalysis of the reaction: a beta-D-glucuronoside + H2O = an alcohol + D-glucuronate.
Identifier: GO:0004566
Parent terms: is a glucuronidase activity
Aspect: molecular function
Evidence codes: IBA biological aspect of ancestor; IEA electronic annotation

Genes annotated directly (1):
- gusb (glucuronidase beta): enables, IEA; IBA
